ZNF454
Homo sapiens, Harmonizome dataset JASPAR Predicted Human Transcription Factor Targets 2025

zinc finger protein 454.  (NCBI Entrez Gene Database, 285676)

Link: https://ncbi.nlm.nih.gov/gene/285676
Set type: transcription factor
Association: target gene-transcription factor associations predicted using known transcription factor binding site motifs
Measurement: association by computational motif search

Genes (2500):
DIP2C, IGLON5, SHC2, PPP2R3B, RORA, STK39, CHMP1A, SPATA33, CERS1, GRID1, TAF4, NRARP, PRKCA, PRDM15, DVL1, SDC3, TSPY10, DOK7, MFHAS1, PWWP2B, SUMO2, KLK6, IQSEC1, UBL4A, ZFTA,
RANBP9, SLC22A23, LTBP3, ANKMY1, ANKRD44, NOTCH3, PDZD4, CHD6, LPCAT1, HCN4, SCO2, BRD1, FMNL3, NFYB, SLC66A2, PXDN, FGD1, PNCK, ANKRD11, RFNG, EFNB2, CPTP, MSI1, MGAT4B, INSR,
FAM174C, CPLX1, INTS11, KRTAP5-11, SLC2A1, SRMS, ABR, PARD6G, MEX3D, KMT2C, MYL11, ASPNAT, ZCCHC14, ZNF367, TRIM47, GAREM2, GAS7, TMEM250, PREX1, COPRS, MTCL2, KCNK12, BRD3, ZNF777, TSPAN31,
SPG7, INSYN1, RNASEH1, IRAK1, PHF21B, CASKIN1, NR2F6, OTUD7A, DIRAS1, NPTX1, HID1, LEPROT, FAM246A, TMEM132D, DPEP2, RAB40B, VAV2, USP48, INPP5E, FNDC10, STKLD1, ADCY9, SHISA8, EPOP, MAFG,
NCOA3, CUEDC1, NHSL1, PKMYT1, ZXDC, LRIG1, ATP6V1E2, PLPPR3, SRCIN1, USP32, CLIP1, SCMH1, HEG1, ADCY8, LIMD2, CYTH1, CEBPD, IQSEC2, INHBB, BEND7, GPR153, MXRA7, TPPP, MARCKSL1, GIGYF1,
TRABD2B, KCTD11, FAM131B, LY6H, UNKL, ANKS6, BARX1, TXNDC5, SLC12A7, ZNF512B, KCNJ4, TMEM271, MVB12B, FAM171A1, LAMA5, SURF4, DRC4, CCDC40, TRIM11, AK8, CRTAC1, TBC1D10B, CDKN1C, LMBR1, GAS6,
TMEM200C, CLSTN1, CORIN, UBE2Q1, SALL3, GALNT9, PPP4R1, LRP5, CREBBP, LRRC4, ZFPM1, SIK3, EPHB2, ALX3, CUL3, REPS1, ADRA2C, IGDCC4, ZNF362, KAT6A, PROB1, MTSS2, IRX2, DPEP3, SLIT3,
ATG4B, THAP4, SLC22A31, FBN3, USF2, LATS2, TONSL, ABCB10, KDELR2, KIAA1549, CNKSR3, AXIN1, ASMTL, ADGRG2, MMP28, IFFO2, PPDPF, DNMT3A, MRPL23, MAPK9, TLE5, KLF16, UNC5A, NLRP3, KMT5B,
CSTB, SYDE2, NCOR2, CHRM4, DBNDD1, PRICKLE1, WIZ, CACNG6, DPYSL4, HOXA4, SMARCD2, PRKD2, CDK4, C1QL2, MYO1E, CHKA, LILRA6, RNF208, TMEM229A, DENND6B, BRD4, ADAMTSL5, PARD3, SPIRE1, ANHX,
IRS2, TWIST2, MAFA, ZNF746, C2CD2, TRIM27, RNF38, PNMA6A, PTPRH, NOTCH1, JAG2, STXBP6, LMX1B, NACC2, LY75-CD302, ARL4C, FLT4, ATP13A2, BACH2, TP53INP1, PPM1J, DLG5, PGP, WTIP, IHH,
CABLES2, CMTM4, CSNK2A2, SH3KBP1, PGBD5, LRRC14, PLD2, POC1B-GALNT4, F8A3, EPB41L4B, ZDHHC23, FBXW7, SGSH, SYT7, DLGAP3, RFLNA, LMTK1, CFAP97, AMFR, SPPL3, ENTREP2, TMEM163, GNG4, UQCC5, TMC4,
AGO2, SMG1, TMEM200B, TTC7B, TMEM253, LONRF2, TBX2, SOCS1, GFPT2, BCL9L, FAM89A, ZNF629, MN1, NPTXR, ATP2A3, MYO5B, DGKE, FAM110C, FBXL14, DNER, SLC25A23, NSMF, MED15, GLT1D1, RILPL1,
LGALS7B, FBXL16, SIM2, PLXNB2, GAS1, CCSAP, TMEM59L, PKD1, ZBTB7A, LONRF1, CORO1B, INPP5A, CPNE7, FGFR1, NUP210, HIPK2, COMMD3-BMI1, SIGIRR, SKI, PTPRS, ANXA11, SOWAHC, STK24, PITPNM2, CCNI,
IRF2BPL, ST20-MTHFS, TCERG1L, NKX6-2, RGS11, EFS, CDK2AP1, SLC39A13-AS1, MIER2, SOX8, DUSP8, RBPMS2, ZNF768, SCGB3A1, GIT1, CTDSP2, PXMP2, SCRN1, NSMCE4A, EML3, HCN2, GSG1L, NOTCH2NLB, DCUN1D2, SND1,
BAZ1B, MAP3K14, FASN, NOC4L, CAMTA1, DACT2, NKX1-1, EN2, PDXK, GDNF, ADORA2B, FUOM, SLC7A1, CDC25B, CENPB, KCTD1, URGCP-MRPS24, RASGEF1A, PANX2, KCNK9, PPP1R3D, PNMA3, NOXA1, CCDC166, PAXIP1,
IGSF9B, SMIM1, BEX2, CCDC88C, AGPAT2, YBX2, SELENOO, SMIM29, PRKX, LOC102724428, IER5L, TEAD3, TRPC3, ACD, ISM2, ETF1, CDC42BPB, PSMG2, TBCD, CSNK1G2, MAP4K2, DENND5B, LIN9, ARPIN-AP3S2, SLC25A6,
ABCA2, PPP2R2C, CLTB, SSX2IP, TRAF3, ABO, ZC3H12C, SIAH2, ECHS1, HELZ, CHPF, KCNMA1, SHANK3, FZD9, CERK, PRICKLE4, DMTN, POLR1D, DOC2B, SCN5A, SNTA1, CMIP, CELSR1, TNFRSF13C, SLC1A5,
B4GALT6, SDC1, NPDC1, ABLIM2, PLXNA3, CRYL1, CKB, UBE2J2, CHST1, LRRC10B, UBALD1, RALGDS, PITX1, NPIPA2, KDM7A, LNX1, SLC9A3, PSME4, NFKBIA, LETM1, TMEM276, STAU1, HNRNPC, AGRN, METRNL,
ARHGDIA, ECI2, CYS1, FLT1, SLC2A4RG, ST6GAL2, CERS6, XYLT1, MNX1, GSC2, GAL3ST3, FAM78A, SHANK2, MESP1, SLC6A20, ITGA11, PHACTR3, NPPC, BRF1, ZNF236, CTXN1, SCAF4, NHLRC1, PTPRN2, NKD1,
VARS1, MYO5C, SS18L1, PCYT2, SLC41A2, DGKI, ERICH1, WNT9A, ASAP1, ARHGAP32, TFEB, KLF15, N4BP2L1, CDYL2, KMT2B, CBX7, DTNB, KANSL1, ASAP2, RAPGEF1, SMIM10L2B, RNF130, NIN, TERT, EMD,
H3C7, ATXN2, GUCY1A2, FAM53B, RNF19B, DOCK6, NPW, RCAN2, ANKRD33B, PIANP, CYTH3, WEE2, DENND11, SEPTIN10, CDAN1, TMEM131, KMT2A, SEPTIN1, RIMS2, BACE1, EOGT, MAP6D1, CHSY1, RNF213, GSPT1,
DCTD, JUND, TGFBRAP1, CACNG7, NOC2L, TMEM158, XKR4, GRB10, GRIN2C, GPRIN1, RIMS4, CTSZ, KIF26B, ESYT2, IGSF3, RBFOX2, BMP1, PYGO1, NOL4L, PLXND1, TSNARE1, RTL6, PRR18, ERRFI1, UBE2G1,
EHMT2, GLUL, SH3BP4, KIF26A, DUS1L, SHB, GBGT1, C1QL1, HMGA1, KEAP1, PPP1R35, DDX51, HS6ST1, NIPAL2, PGGHG, ENTPD8, EGLN3, CTDSPL, PPHLN1, YAF2, PROC, SHE, SHROOM2, CRMP1, PRDM16,
MRPL41, TMCO4, SAPCD2, SLBP, ELF4, CYP27C1, AEBP1, NELFB, BCL7C, PPP4R3A, EEF1D, CEP104, B3GAT1, SLC12A1, RBBP7, CACNA1B, RTN1, SIX5, RUFY2, SYNJ2, SYNE3, PAQR9, HIVEP3, PDGFA, GRIK3,
RABAC1, ANKH, RASGEF1C, IFNGR2, NEURL2, NECTIN1, SCUBE1, LRRFIP1, HES6, ICOSLG, CXCL16, MYCL, USP6NL, MAN1A1, NANOS1, PIP4K2B, SHISA6, E2F1, CSNK1D, FAM131C, CTSD, SOX7, CCDC85C, PPP1R12C, ZNF598,
ELAVL1, HP1BP3, RNF103-CHMP3, HTR1D, BHLHE23, LLGL1, VSX1, SOX18, RASGRP2, KCNH2, SHANK1, RPH3AL, AP5B1, RHOD, INSYN2A, PIEZO1, TCF20, CBX4, SH3PXD2A, KCTD8, HES4, TFAP4, TBC1D9B, ARHGAP21, MYH9,
SAMD1, ANKRD13B, TJP1, SESTD1, TOX3, ADAMTS7, PPP1R3G, PDLIM1, PRSS27, VDAC1, FEV, ULK2, CCDC92B, SOS2, WNT7B, KCNG3, PTPRU, RGS10, CELSR3, VAMP2, CADM4, ARHGAP17, FGFR2, MBOAT2, HDAC10,
PIP4K2A, TRIM65, HRH3, CITED4, CARM1, RECQL4, SHISA7, RNF157, TCFL5, TDRP, SLC9D1, CLCF1, REXO1, NKX2-4, IRX4, ELFN1, FOXRED2, METTL24, USHBP1, PDGFB, POFUT2, SMAD7, MYEF2, CDH15, B3GALT6,
PITPNM3, CRELD1, RBM24, RAP2A, CARD10, CTNNBIP1, DUSP7, AFG3L2, ZNF516, DEGS2, WDR59, ANOS1, FOXO6, RNF166, CTU2, CAPN15, LRRC4B, SCAF1, NETO1, ZNF704, ECE1, PCBP3, ZFAND5, FOXC1, RNF170,
KPNA1, SLC6A3, CAMSAP1, SOBP, PTPN3, PALM2AKAP2, MELTF, UNC13D, BEGAIN, GPC1, NUDT18, IQANK1, MXD4, PGF, SLC45A4, MYO1D, POU6F1, DAGLB, SEPHS1, ADAMTS8, PITPNA, ARL8A, EGR1, ELOVL2, GPR137B,
SMARCC2, ATRNL1, TRPV4, ENTPD2, LINGO3, LONP1, TTLL8, KLHL25, CD209, IGDCC3, LMF1, CTNND2, HS3ST6, PAXBP1, TLCD4-RWDD3, CHKB, GJB2, TOX2, PCDHA4, PDE7A, TCTA, RNF228, FRAT2, PHF2, KIAA2013,
ATP8B3, MAP3K6, MED16, BCAM, FSTL4, ADAM19, AHNAK2, WNT3A, SYNC, CAMK2G, BRD7, UPP2, SLC35D3, TIGD5, LRP8, SETBP1, SLC38A10, GSK3A, ACVR2B, COMMD7, ZNF579, OGFOD3, CYFIP1, RNF103, ALPK3,
MCTP1, HECW2, ZFTRAF1, SEC14L2, SLC26A1, PLPP2, DPAGT1, NPTX2, ISYNA1, COL18A1, MEIS3, TESC, TMEM120A, TRIP6, HAND2, FBH1, EPPK1, KLF3, ZER1, KLHL21, SMURF1, STAC2, KDF1, AURKAIP1, CD24,
KCNQ3, NPHS1, ENO1, AIFM3, SERPINE2, ZXDA, FBXW5, PRKCSH, IL11, TDRD10, VEGFC, CHAD, PARD6A, ACYP2, ST6GALNAC4, PAQR7, NT5DC3, SUSD1, COMTD1, SNX22, MTRR, KIF11, IDE, NRBP2, IFT25,
TM6SF1, SFMBT1, SAMD10, FZD7, TLCD2, GSE1, NRTN, TAF5L, NBPF10, TMEM150C, ADCY5, SLC25A1, TXNDC16, CFAP46, IRF7, LMNB2, LARP4B, TLCD3A, SH3GL1, DDHD1, VOPP1, PHLDA2, GNG12, ASTN2, STRBP,
ZHX3, SIX2, ADGRL1, PPP1R9B, ADAMTS2, ST8SIA6, TMEM179B, CCDC71L, RAPGEF5, ENG, PYGL, CUX1, CYRIA, PTPN21, MAD2L2, DENND2A, ABTB1, CNOT6L, SH3GLB2, SAMD4A, PIEZO2, CCDC92, PRKCB, CIMAP1A, PPP6R1,
PER3, PRKRA, YPEL3, CREB3L4, NAPB, BCAR3, CBX6, FOXD1, POLDIP2, VMA12, PHTF1, GCH1, SBK2, RDX, TGIF2-RAB5IF, MRPL14, SDF4, HACD2, DMWD, IRF2BP1, FRYL, KMT2D, SPDYE10, CYB561, ENOX1,
GPN3, CNN3, RSPO4, FSCN2, CDKN2AIP, NETO2, AKT3, KHK, TP53BP2, TMEM134, DNAAF2, YBX3, QSOX1, HRURF, TMEM52, KREMEN2, MMP17, FOXK2, MPP3, CYREN, MTA3, EMILIN3, REV1, HES5, SBNO2,
TIMP2, MCFD2, FAT1, MEGF9, POU3F1, ABTB2, FANCA, KRT8, ZNF32, PPP1R7, FGF4, RGS7, NYAP1, BMP8B, SMCO4, PHLDA3, EZH2, GRHL1, ANKLE2, KCNG1, ANKRD13D, CDC34, HMX1, GSAP, MACROD1,
ACOT7, PGM3, KIAA1191, PSMA7, FBXO32, SCLY, OGFRL1, CEBPA, F3, CTPS2, CHST8, NT5DC2, RGL2, GPR143, GRIK4, TICAM1, RADIL, UXS1, AMPH, DENND1A, LPIN2, SCRT1, TTC28, PLEKHH3, KCNB1,
TSPAN14, SLC30A2, ZDHHC11B, IDH2, ATP8B1, GPR157, WDR1, CHN1, MAP7, NAA10, ARHGAP4, CEP43, LPCAT4, MYO19, TMUB1, SH2D5, SOX11, DESI2, MAN1A2, POC1B, HDAC4, NUDT16L1, COPZ2, CLASP1, DEAF1,
CRLF1, PDCD7, MTUS1, HCST, ADNP, LGR4, H1-10, TUBB4B, RRP36, PKDREJ, ACTR3C, FNBP1, CAPZB, MXD3, SETD3, ACBD4, TNS3, B4GALNT1, HELZ2, PPIC, PTCH1, TRAP1, PSTPIP2, PLPP4, SMURF2,
BRSK2, PVALEF, ZNF775, TNFRSF11A, GRK5, GATA2, BCL11B, ARID4B, NGB, ZNF787, PPIF, CPNE2, GAREM1, CCDC106, WDFY1, SF3A2, DDN, ERFE, MTA1, ARVCF, BICDL2, UCKL1, LYSMD4, IL20RA, JAKMIP1,
LYL1, HGFAC, H2AC11, PPP1R3B, RAB22A, ZNF318, FOXD2, CACNG4, MICALL2, PSD2, GNAQ, KLF13, CD177, GATD1, FGFR3, NAP1L1, RAI2, SH3BP2, FRMD1, PABPC4, WDR53, SCT, PURB, CHRDL2, QTMAN,
RAB11FIP1, KPNA4, FOXL3, MLLT1, ADGRB2, NR6A1, CNBD2, ZNF395, ADAM8, COPG2, SORCS2, EBF4, INSM1, RAB20, TENM4, PTRH1, RASD1, CACNA2D2, CTAG2, ANKRD10, SUN1, WRAP73, GBX2, CYB5R3, DUSP3,
PPP1CA, RASA3, ACVR1, PCBD2, BOLL, GNAZ, WDFY3, RABL6, CDC42EP4, MPST, STRN4, CARD19, NECTIN4, PPP1R14A, RPL22, TBC1D16, NDUFAB1, SACK1C, GLI2, LMO1, BCAP31, HOXA13, ADAM11, CTAG1B, ZMYND19,
RELA, TMEM11, GFUS, FIGNL2, ETNK2, HOXD10, DZIP1, GPR26, TAF10, RRP1B, NTN3, SPTB, PHF12, EEIG1, RGS12, RAPH1, ABCC4, TTC19, WNT4, MKX, XPO6, POFUT1, FOXH1, PLCXD1, UBE2J1,
TPK1, EZR, GOLPH3, ZFYVE28, TACC3, SYT15B, QSOX2, SLC41A1, ZNF496, CIB2, IDH3A, GALNTL6, KIF13A, RGS9BP, FOSL1, CDON, THSD7B, SHISA2, TRAPPC11, NSMCE3, RDH14, ABCB9, PAQR5, FECH, MEF2A,
TARBP1, DNLZ, AJUBA, PIGZ, DIPK1B, TMDD1, PRR5, ATAD3A, PRPSAP1, STX2, RELL1, RGS6, NFATC1, ESPN, KDSR, UBE2O, EXD3, SLC9A7, NALCN, CLCN7, RGMA, FA2H, TMEM238, RIN3, VCP,
SLCO3A1, ARSD, MAPK12, GREB1L, DYNC1LI1, FBXO2, GRAMD2A, TANGO2, EPHA1, SSH1, RRAGD, IPMK, B4GALNT4, RGL3, TMEM132B, DENND4B, NMNAT3, TET3, SNTG2, KHDRBS3, BCL7B, CBX2, HLA-C, LRRC45, SLC6A19,
RIPK4, ANKS3, DNAAF8, POPDC3, NR4A2, BEAN1, DENND1B, TBC1D24, EPS15L1, PPP1R1A, CMPK2, WWC2, PRKCQ, ORAI3, TCEA2, PBX2, TSPAN2, PTBP3, CLPTM1L, CD99, MAPK3, DLEU7, ZDHHC1, COL8A2, ZBTB2,
TMEM121B, SYT6, KALRN, EBF3, KLHL17, OPRK1, DOK6, PTPRT, PBX3, OBSL1, YTHDF1, MAP3K21, IL15RA, IRX3, DNPEP, CLPX, SLC7A10, PIERCE1, USP12, MAD1L1, FAM171A2, PHIP, UBE3A, SOX1, ZBTB44,
RAX, ZNF385B, CORO2B, ZNF865, DUSP15, NT5C, FZD10, CATSPERZ, MCIDAS, MMD, SPNS2, AQP5, TMBIM1, LRP11, NDRG2, NALF1, CASTOR2, SSH3, ABHD17A, MTCH1, NMT2, MEF2D, UNCX, FZD4, MTMR12,
PAIP1, MOCOS, GATA5, BNC1, PRDM2, ARHGEF16, AGPAT3, DGAT1, CAMKV, JAZF1, TTLL9, ITSN2, PEMT, MAPK11, BAIAP2, DNMT3L, LAMA1, MTA2, IMPDH1, WNT7A, KLF10, GDPD5, RNF175, LRCH4, PKDCC,
LSM14B, SF1, TMEM237, URB2, MCOLN3, NID1, COL23A1, C1QTNF5, MIF4GD, TRMT2A, MTSS1, RPRML, JPH1, LENG9, NXN, ACO2, PLA2G10, C2CD4C, LRRC26, ZNF174, TULP4, MMP23B, ABL2, ARFRP1, CLDN3,
ADAMTSL3, HLCS, SLC25A22, MATN3, ARC, JAK1, JMJD1C, TTL, MINDY4, NELFA, PHGDH, CCT6B, CDK9, NOVA2, TACSTD2, CLDN15, UBE2N, PTGR3, FBN1, STAU2, CRTC3, TRIB2, WIPF1, ERC2, TP53RK,
SCN3B, PITX3, TMEM44, MCF2L2, CFAP99, VIPR2, PXDC1, NME3, KCNQ2, ERBB4, PRDM5, ARGLU1, C1QTNF12, EIF4G3, DPF1, SNX13, TRAM1, HOMER1, VSTM4, METTL21A, DLGAP4, PTK7, CCNK, DUSP5, PPP1R13B,
BEND4, ZNF513, ELP2, TCF3, RPS6KA4, CLSTN2, FAM81A, NXPH4, SMAGP, PPM1F, ZNF785, ANKRD63, ACSL1, ARHGAP39, TMEM47, TNIP2, ECPAS, CIAO1, TMEM127, ZNF511-PRAP1, ZMYM5, ZFR, ELAVL3, FOXI2, TRAPPC14,
MAP3K10, AUTS2, TSPAN9, SRSF12, MNT, PTGES2, KATNBL1, H3C13, OTUD4, B4GALT1, TMEM178B, GLT8D2, HCFC2, RAB11FIP2, KIAA0930, AGAP1, RAB11FIP3, MAFB, EMID1, RNF216, IGF2BP3, ZNF385A, SLC17A5, PACSIN2, RNASEH2A,
PMEPA1, ITPK1, RBFOX3, PPIL6, KNDC1, H4C15, ANKRD27, INTS12, FAM20C, PJVK, BRME1, GSKIP, GOLM1, FBXW9, LRRK1, LHX5, LPAR2, UBE2H, GRIK5, NKX3-1, TMEM54, SLC45A1, MRPS24, SAXO3, BTG3,
ADAMTSL4, MSANTD2, FYTTD1, KDM2A, CHRND, BARX2, RICTOR, RARRES1, PSCA, HINT2, SACK1F, DISP3, HNRNPUL2, SMIM32, CIMAP1B, NDST2, CENPV, NUDT14, MTUS2, CNRIP1, USP24, ALPP, SLC35B2, PIK3R1, DSTYK,
SULT4A1, RETREG1, FGF19, RBPMS, PABPC1L2B, VEZF1, NUCB2, ARFGAP1, P4HB, KL, GPNMB, THEM6, DHRS12, CASP6, RPL8, TRIM71, CEP19, KANK3, RAB11FIP4, CREB1, STRN, FAM120C, TMEM221, POLE, CACNA1G,
HSDL1, DNAAF1, TNNI2, ZNF197, VWCE, ADPRS, GNG10, ATG9A, GRTP1, FAM193B, RHBDF2, HSPG2, TMEM65, LTB4R, CIDEB, FGF18, ATP2B4, PHYKPL, FAM222A, KLRG2, PAOX, TMEM255B, DGKK, NRCAM, APBB1,
CEMIP, SLC49A3, ADRB1, PANK3, RYK, ALYREF, PIP5K1C, RHOT2, CACNA1H, AP3B2, KIAA0319L, NUMBL, KIF21B, SCX, AMIGO1, ACSL6, PMPCA, ENTR1, NKAIN1, NOL9, MFSD6L, ZNF12, TMEM187, ANAPC2, INTS1,
MUC5B, CCDC154, ZNF792, METRN, SGSM2, UBE2M, MCUR1, HMGN1, ZBTB25, PKP2, FAM181B, ENTREP3, TUBB4A, LRRC41, SORCS1, SOWAHB, C1QTNF6, COBL, TMEM240, TP73, RRAS, HECTD4, SMCHD1, LRRC56, ARAP3,
TTC13, SLC27A6, ING3, JOSD1, EVPL, EPB41L3, WDR86, FAM20A, CABP2, EDF1, CAMK2N1, NDN, TNFRSF25, MPPE1, ZFP92, E2F8, ADGRA3, NBEAL2, NCS1, NAT16, CHST10, B4GALT5, XPO4, COA8, CELF6,
ANKRD9, SPINDOC, KCNH8, ANKRD16, PRR5-ARHGAP8, GLDC, BIN1, SVIL, PDZRN3, NKX3-2, KCNJ11, ADIPOR1, KCNE5, DUSP4, ZNF653, PRKN, PLAGL2, BAHD1, SCARF2, ALPL, MORC4, ZBTB39, UCK1, R3HDM4, CDHR5,
WDSUB1, VWA8, FOXD3, TRIM62, INO80D, GFER, LYSET, TTLL12, FRMD3, TMEM185A, STX16, AZIN2, TRAF4, P2RX2, VPS54, FBXW4, CRHR1, PCGF6, KIFC2, LRRC73, XBP1, CACNA2D3, NTSR2, TNFRSF10A, MGAT5B,
PDE4C, TRIM33, RBM15, SEZ6, ADGRG3, ZBTB34, EHBP1L1, ZDHHC14, TWF2, MEX3A, AFF2, CAMTA2, KANK2, PALM, TMEM38A, CHDH, PUSL1, SLC5A3, PRELID3B, ZNF7, SLC4A11, LCORL, RGCC, UNC79, EFCAB14,
CARMIL2, IGFBPL1, OSTF1, DIPK1A, PTPN9, DPY19L1, RRBP1, CCDC188, MPC1, PHRF1, YBEY, MYBPC2, ASPHD2, SYT3, JUP, NATD1, FOXF1, KHSRP, CASK, ANKRD50, ETV7, SLC4A7, LRRC75B, RNASE3, KSR1,
PRKCZ, SYPL1, FNBP4, SYN3, ZFAND4, PEX6, CHD7, ZNF316, UCN, LAMC1, TTC9B, TBC1D2B, SH2D7, FBXO21, GSR, RNPS1, HAP1, KATNIP, FAM120B, SLC43A2, SLC39A4, CHRAC1, GSTZ1, TRIM7, SYNDIG1L,
SPI1, LARP6, ELL, ANO9, SEMA7A, PABPN1L, SCYL1, FAXC, ATP9A, EVA1B, AMMECR1L, LRRC38, CRIM1, NLN, GFOD1, A4GALT, GLYR1, MACO1, HOXB9, FBXL3, COL5A3, ZBTB21, RGS19, EHMT1, FBXL4,
ATE1, ADSS1, GNG13, PDS5A, RNASE7, ZNF296, GOLGA8M, PKM, COL4A3, EPHA2, LRRC75A, CADPS2, EGR4, TBC1D1, FAM47E-STBD1, PLLP, BCL2L10, EPHA8, DICER1, BTBD6, NPY4R2, TCF15, KCTD15, FANK1, PIM3,
ANKZF1, GPR68, ALX4, CNGA1, SPATA2L, NKAIN2, SHC3, ABCD1, FOXF2, TMED8, CORO2A, STX1A, SPTSSA, PCID2, RNF149, ARMC6, SHROOM1, TEAD4, EXOSC6, SDF2L1, GPR27, SEC16A, LOXL4, DRD1, ONECUT3,
RAP1GAP2, LGALS12, RPS6KA1, PPP1R16A, BORCS6, CUX2, ADCY6, AP1S2, ADAMTS17, COCH, ZNF823, ZNF44, SPAG9, AFAP1L2, KIF13B, ZNF697, RCOR1, SOX21, TCF7, SPMIP4, CALHM2, STK4, SPNS1, NCKIPSD, APLN,
DENND2D, MOXD1, MFSD6, EIF4E1B, SNCB, TRIO, ARPC4-TTLL3, COL5A1, PROCA1, GAPDH, GCNT4, PATZ1, ITPRIP, TLE3, SLC12A8, QRICH2, KCTD9, PAWR, GCLM, SMAD9, GPR155, NUTM2E, SLC66A1, SFXN3, RPS27L,
RHBDF1, HES2, SEMA6B, MDK, TBC1D10A, SLC16A14, SAP30L, GREP1, PIK3C2B, SNX6, MMAB, PRKACB, DGCR6L, SH3RF1, IGF1R, SMIM38, FADS6, CD8B2, CACNA2D1, SDC4, PABPC1, FBXL17, TSSK6, PAX6, TFAP2C,
SAP130, SLC34A3, MCM6, MROH8, FKBP10, SLC33A2, TRMT61A, KYAT1, PID1, H2AB2, TSTD1, SLC8A3, CRHR2, MRGBP, AP4E1, INAFM2, TMEM170B, CTXND1, SYCP2, LRRC58, PTCH2, CPLANE1, CPSF1, ARHGEF17, RARG,
CTTNBP2, RSAD1, NOMO2, DOCK10, ANKRD18B, ACHE, TSPAN17, ESPNL, ZNF319, LMX1A, GNA14, DRC3, ARV1, TMEM119, CCDC93, MAPK1, MOAP1, UAP1L1, ENOSF1, PPP1R14C, RCAN1, MADCAM1, MLXIPL, TMEM215, NCAPH2,
ZNF335, KCNA7, ZNF764, GABBR2, UBAC1, PYDC1, FLNC, HOXD9, NUBP2, FBXO31, KDELR3, GZF1, TMCC3, XYLT2, TIGD3, ATP8B2, SLC35E1, BTBD1, RPP25, ANKRD39, TIRAP, SLC25A37, NEUROG3, HTR7, FLII,
ALS2CL, PHKA2, ZYX, LIME1, CCDC74B, IRF2BP2, GNB1, CD248, EPB41L2, LMNA, NOA1, NAGPA, PRELID1, SLC38A1, GABRD, SLC6A8, ZNHIT2, SCAI, POLR2B, ARHGAP12, NSMAF, BTBD7, FYCO1, TARS3, EVI5L,
KCNB2, TMEM132C, HSD17B4, H1-0, GEMIN8, SQSTM1, MCM7, BMP7, RNF126, LOC102724560, IFITM5, IGFALS, TSSC4, MACROH2A1, NRAS, ADCK2, METTL8, CT45A8, ACSF2, CRACDL, SVEP1, FARS2, LYRM4, PRR20E, MMD2,
RAB4A-AS1, SLC7A5, FNDC11, SETD1B, SCRIB, SPON2, NRG3, NFKBIE, USP36, ASCL2, CACNB4, NPFFR1, OSBP, ADI1, ABHD17B, DNM1, SALL1, GOLGA3, MLLT6, GBA2, ADM2, POMT2, CDH4, RGS17, HSF5,
EPHB4, BAD, NUCKS1, PEX10, E2F2, DPF3, FN3KRP, HMX3, SLC16A3, ASPH, HR, UBE2G2, ZNF625, TGFB3, RTL5, SLC22A4, KCND3, PABIR2, ACTG1, C1QL4, SRRM2, COXFA4L2, NEK9, GPR135, TP53I11,
SUDS3, ZBTB12, HRK, COLEC12, PAX3, DRAP1, PTK2, PRR23C, CBLN3, SYN1, FGF3, DNAJC5, MYL9, LRFN1, PRRT4, NCOA2, SORT1, SPRYD3, FSCN1, STON2, ANK1, D2HGDH, SLC13A5, SCAMP5, VPS26B,
FYN, RHOV, RASAL1, MTCL1, CLEC2L, VAV3, SLC15A1, SHOX, TTC39B, SGTA, LOC390937, CANT1, NAT14, TMC6, SBNO1, ARHGEF4, MAP4K3, MAP2K3, APPL2, ADAMTSL4-AS2, DHX32, APBA1, OPRL1, PLEKHA7, MRPL18,
SYBU, MCF2L, ACKR2, DOCK9, PDLIM3, FOXI3, XXYLT1, CD164L2, SHISA5, CPSF4, CHLSN, GSTT2B, RTKN, TSPOAP1, CXCL2, GREB1, CNNM3, DONSON, TUSC1, BOLA3, ZMIZ1, TAFA5, EIF4E3, SLC20A2, SOCS6,
SNAP91, SEC61A2, LRRC20, EML5, HTR6, ELOVL7, PFKL, PTPRM, SUSD2, FOXL2, ASB13, ADARB2, EFNA2, HERC3, TMEM259, MAPK8IP2, HNRNPR, LINC02762, ZNF260, WASHC1, CTSF, PINX1, MPPED2, ANGPTL2, TSPY8,
TMEM131L, ADAP1, CFAP90, SLC35F5, NR3C2, SAP25, LAMP3, TBC1D9, TSPY4, UBR5, TFCP2L1, HOOK3, GNPTG, BOLA2B, ZDHHC3, KCNA3, PPP6R2, POPDC1, TSPY9, TIMM13, BTG1, UACA, PRXL2C, SPPL2A, GTF2IRD2B,
EPX, MCL1, CISD3, SLC6A9, MANSC4, SARAF, EEF1AKMT2, SYCE1, FJX1, MROH1, AP3D1, CHRNA3, SLC2A4, RAP1GAP, PLTP, IGF2BP2, UBXN6, RFFL, PDGFC, STARD7, THOC7, RBM33, TMEM87B, GDE1, KIAA1614,
AKR1B1, FSTL1, SLC52A2, PSMD13, SIRT3, AIRE, PDZD8, F8A1, F8A2, ZNF438, HDAC5, ENKD1, ZC3H7A, FKBP1A, DGCR2, FAM171B, GRK2, AJAP1, CD151, CARS1, SRSF4, CNIH3, DFFB, DOCK3, KCNC4,
ARNT2, MACF1, ADAM12, RPS2, BARHL1, RAB3B, GNA13, CCNF, MAFK, PRKD3, PPP2CA, MCUB, MAN1B1, COL4A1, RNF217, RWDD4, FBXO10, SLC18A3, SLC7A14, RTN4RL1, ADAMTS1, TIAL1, TOM1L2, SLC27A5, HOMER3,
SMAD2, MAP3K5, STX1B, CCM2, PTF1A, ALKAL1, ATP11A, STC2, DNAJA2, MEGF11, MCM9, ANKRD23, ABCA3, RPL28, LGI3, SFTPC, PXK, ST3GAL2, FMO5, FAHD1, ALKBH2, ASAP3, ARHGDIG, TTC21B, FAM169A,
TBX6, AGO4, DNAJC11, TAMALIN, TPGS1, CERS3, UPF3A, CELSR2, TMED7-TICAM2, DSC3, ARRDC1, NDUFA10, PHF23, SDK1, TEX2, XPNPEP1, EIF2A, PTK2B, PRSS22, SLC39A6, ALKAL2, RASSF2, MRPL30, HNF1B, CDKN2D,
NECAB2, HIP1, DEXI, CLIP2, FOXE1, SRRM3, KCP, SACK1G, PCGF3, CDH2, SNX32, USP25, FSTL3, TTC6, WDR90, TRIM35, GPLD1, FBXL15, ALOX5, NINL, YPEL1, MSL3, PLCD3, TMEM243, ICAM1,
RAB24, KLF14, PUS7, RHOU, TCEA1, PIWIL1, VPS28, ARHGAP22, SLC25A29, SLC22A15, GARRE1, ZNF511, NOXO1, FOXK1, C8G, HNRNPL, FBXO33, PANK1, ADSS2, NMRK1, ACVR1C, MRPS2, TELO2, NFRKB, CAMK1D,
ABAT, APP, SLC12A2, SEC14L3, SIMC1, MCM3AP, FAM193A, AXIN2, ATAD2B, CBLN1, DUSP2, UNC119, DALRD3, ZFP28, SMYD4, ALG12, MEAF6, ZNF77, PCNX1, PARP3, RHEB, TRIM52, SVBP, FGF22, AMH,
ZIC5, CALML5, RBM38, USP49, PHETA1, DOCK5, TNFSF4, HECTD3, PNMA8B, SRPK1, KDM5B, GPR101, XKR5, JTB, ELMO1, MOB1A, ADAM17, FAM184B, DNAH10, TBC1D20, BEND5, FOSL2, AFAP1, CYP46A1, GJA3,
CACNB2, ZSCAN29, EMX1, ATXN1, ZMYM2, CDC42BPA, POLR2L, UNC119B, WT1, AIFM2, PTGIS, GFPT1, RUMY1, MAP2K2, CCDC57, TCIRG1, USP46, NAP1L4, UAP1, DDAH2, BPNT2, PIK3AP1, PRSS21, TTC9C, ISG15,
ABLIM1, KCNN4, THBD, LCN10, ACE, NCCRP1, CCDC62, CIDEA, SLC44A4, NUDT1, MRM2, ASIC1, ACTL6B, GTF3C1, MRTFA, TVP23A, POMGNT2, DCHS1, PIK3C2A, POLN, HAUS3, MCRIP1, MKRN1, HNF4G, KCNS2
